GOMF_CARBOXYPEPTIDASE_ACTIVITY
Mus musculus, MSigDB 2026.2.Mm, GO molecular function

carboxypeptidase activity

Exact source: GO:0004180

Members (40):
- Ace (angiotensin I converting enzyme)
- Ace2 (angiotensin converting enzyme 2)
- Aebp1 (AE binding protein 1)
- Agbl1 (ATP/GTP binding protein-like 1)
- Agbl2 (ATP/GTP binding protein-like 2)
- Agbl3 (ATP/GTP binding protein-like 3)
- Agbl4 (ATP/GTP binding protein-like 4)
- Agbl5 (ATP/GTP binding protein-like 5)
- Agtpbp1 (ATP/GTP binding protein 1)
- Cndp2 (CNDP dipeptidase 2)
- Cpa1 (carboxypeptidase A1, pancreatic)
- Cpa2 (carboxypeptidase A2, pancreatic)
- Cpa3 (carboxypeptidase A3, mast cell)
- Cpa4 (carboxypeptidase A4)
- Cpa5 (carboxypeptidase A5)
- Cpa6 (carboxypeptidase A6)
- Cpb1 (carboxypeptidase B1)
- Cpb2 (carboxypeptidase B2)
- Cpd (carboxypeptidase D)
- Cpe (carboxypeptidase E)
- Cpm (carboxypeptidase M)
- Cpn1 (carboxypeptidase N, polypeptide 1)
- Cpvl (carboxypeptidase, vitellogenic-like)
- Cpz (carboxypeptidase Z)
- Ctsa (cathepsin A)
- Ctsl (cathepsin L)
- Ctsz (cathepsin Z)
- Folh1 (folate hydrolase 1)
- Lap3 (leucine aminopeptidase 3)
- Matcap1 (microtubule associated tyrosine carboxypeptidase 1)
- Mindy1 (MINDY lysine 48 deubiquitinase 1)
- Mindy2 (MINDY lysine 48 deubiquitinase 2)
- Mme (membrane metallo endopeptidase)
- Naalad2 (N-acetylated alpha-linked acidic dipeptidase 2)
- Naaladl1 (N-acetylated alpha-linked acidic dipeptidase-like 1)
- Prcp (prolylcarboxypeptidase (angiotensinase C))
- Prep (prolyl endopeptidase)
- Scpep1 (serine carboxypeptidase 1)
- Vash1 (vasohibin 1)
- Vash2 (vasohibin 2)
